Organism: Rattus norvegicus
Source: Rat Genome Database disease ontology annotations
Evidence codes: ISO sequence orthology

Genes annotated directly (1):
- Espn (espin): ISO from OMIM; ISO from ClinVar PMID:15286153; ISO from ClinVar PMID:15930085

Disease: autosomal recessive nonsyndromic deafness 36
An autosomal recessive nonsyndromic deafness that is characterized by prelingual onset and has material basis in mutation in the ESPN gene on chromosome 1p36.
Identifier: DOID:0110494
Synonyms: autosomal recessive deafness 36; autosomal recessive deafness 36, with or without vestibular involvement; autosomal recessive deafness 36, without vestibular involvement; AUTOSOMAL RECESSIVE NONSYNDROMIC HEARING LOSS 36; DFNB36
Parent terms: is a autosomal recessive nonsyndromic deafness
